ZC3H11A
Homo sapiens, Enrichr library BioPlex 2017

Set type: proteins that physically interact with the named protein or belong to its complex
Resource: http://bioplex.hms.harvard.edu/

Genes (10):
- APOBEC3D (apolipoprotein B mRNA editing enzyme catalytic subunit 3D)
- ELAVL2 (ELAV like RNA binding protein 2)
- GSPT2 (G1 to S phase transition 2)
- IER2 (immediate early response 2)
- KBTBD7 (kelch repeat and BTB domain containing 7)
- NKAPD1 (NKAP domain containing 1)
- SARNP (SAP domain containing ribonucleoprotein)
- SERPINB5 (serpin family B member 5)
- XAGE1A (X antigen family member 1A)
- ZC3H18 (zinc finger CCCH-type containing 18)
